Organism: Gallus gallus
Source: Gene Ontology annotations
Aspect: cellular component
Evidence codes: IBA biological aspect of ancestor; IEA electronic annotation

Genes annotated directly: part of, IEA (4):
CASQ2, JPH3, RYR3, BAG5

Genes annotated directly: part of, IEA; IBA (6):
JPH1, A0A8V0X287, A0A8V0X4H2, A0A8V0WZF8, A0A8V0X7J4, JPH2

GO term: junctional membrane complex
Complex formed in muscle cells between the membrane of the sarcoplasmic reticulum and invaginations of the plasma membrane (T-tubules).
Identifier: GO:0030314
Parent terms: is a protein-containing complex; part of sarcoplasm
